gut dorsal mesentery
Mus musculus, Alliance of Genome Resources curated wild-type expression

Identifier: EMAPA:32910
Parent terms: part of gut mesentery
Child terms with annotated genes: hindgut dorsal mesentery (14); midgut dorsal mesentery (3)
Aspect: anatomical structure

Genes expressed here (25):
- Alpl (alkaline phosphatase, liver/bone/kidney): (TS17, RT-PCR) PMID:8817450
- Ar (androgen receptor): (TS25, immunohistochemistry) PMID:11735006; (TS26, immunohistochemistry) PMID:11735006
- Casp8 (caspase 8): (TS17, RNA in situ) PMID:9729047
- Cd34 (CD34 antigen): (TS16, immunohistochemistry) PMID:9310481; (TS14, immunohistochemistry) PMID:9310481
- Cdh2 (cadherin 2): (TS18, immunohistochemistry) PMID:21726547
- Crabp1 (cellular retinoic acid binding protein I): (TS17, RNA in situ) PMID:1966045
- Ctnnb1 (catenin beta 1): (TS18, immunohistochemistry) PMID:21726547
- Cyp26a1 (cytochrome P450, family 26, subfamily a, polypeptide 1): (TS19, RNA in situ) PMID:10354487
- D030025E07Rik (RIKEN cDNA D030025E07 gene): (TS17, RNA in situ) PMID:26411685
- Dazl (deleted in azoospermia-like): (TS19, RT-PCR) PMID:10951504
- Enpep (glutamyl aminopeptidase): (TS17, RNA in situ) PMID:26411685
- Fam241a (family with sequence similarity 241, member A): (TS17, RNA in situ) PMID:26411685
- Fanca (Fanconi anemia, complementation group A): (TS19, RT-PCR) PMID:10951504
- Fancc (Fanconi anemia, complementation group C): (TS19, RT-PCR) PMID:10951504
- Fancg (Fanconi anemia, complementation group G): (TS19, RT-PCR) PMID:10951504
- Isl1 (ISL1 transcription factor, LIM/homeodomain): (TS18, RNA in situ) PMID:18606147
- Itga2b (integrin alpha 2b): (TS16, immunohistochemistry) PMID:11884039
- Kit (Kit proto-oncogene receptor tyrosine kinase): (TS17, RNA in situ) PMID:1713863
- Myh10 (myosin, heavy polypeptide 10, non-muscle): (TS18, immunohistochemistry) PMID:21726547
- Pitx2 (paired-like homeodomain transcription factor 2): (TS18, RNA in situ) PMID:8944018; (TS17, RNA in situ) PMID:9539779; 1 more
- Rarb (retinoic acid receptor, beta): (TS17, RNA in situ) PMID:1966045
- Rbp1 (retinol binding protein 1, cellular): (TS17, RNA in situ) PMID:1966045
- Shroom3 (shroom family member 3): (TS18, knock-in reporter) PMID:21726547; (TS18, immunohistochemistry) PMID:21726547
- Tbx18 (T-box18): (TS18, RNA in situ) PMID:18606147
- Tgfb2 (transforming growth factor, beta 2): (TS17, RNA in situ) PMID:1373953

Further genes annotated to more specific terms (14):
- Hsp90aa1 (heat shock protein 90, alpha (cytosolic), class A member 1)
- Dppa3 (developmental pluripotency-associated 3)
- Hoxd1 (homeobox D1)
- Hexim1 (hexamethylene bis-acetamide inducible 1)
- Sdc4 (syndecan 4)
- Fut4 (fucosyltransferase 4)
- Pou5f1 (POU domain, class 5, transcription factor 1)
- Ddx4 (DEAD box helicase 4)
- Prdm1 (PR domain containing 1, with ZNF domain)
- Vcan (versican)
- Pin1 (peptidyl-prolyl cis/trans isomerase, NIMA-interacting 1)
- Wt1 (WT1 transcription factor)
- Sycp3 (synaptonemal complex protein 3)
- Hspg2 (perlecan (heparan sulfate proteoglycan 2))
